Relations of Homo sapiens ATF5 in MSigDB transcription factor motif sets, through Pathway Commons

ATF5 has its expression controlled by E2F1; E2F4; EBF2; MYB; NRF1; RB1; SP1; TCF3; TFAP2A; TFAP2C; TFDP1; TFDP2.